Organism: Xenopus tropicalis
Source: Gene Ontology annotations
Aspect: biological process
Evidence codes: IBA biological aspect of ancestor

Genes annotated directly (1):
- serpine1 (serpin peptidase inhibitor, clade E (nexin, plasminogen activator inhibitor type 1), member 1): involved in, IBA

GO term: negative regulation of vascular wound healing
Any process that decreases the rate, frequency, or extent of blood vessel formation when new vessels emerge from the proliferation of pre-existing blood vessels and contribute to the series of events that restore integrity to damaged vasculature.
Identifier: GO:0061044
Parent terms: is a negative regulation of angiogenesis; is a regulation of vascular wound healing; is a negative regulation of wound healing
Regulates: negatively regulates vascular wound healing
